Organism: Drosophila melanogaster
Source: Gene Ontology annotations
Aspect: biological process
Evidence codes: IEA electronic annotation; IMP mutant phenotype

Genes annotated directly (9):
- Shark (SH2 ankyrin repeat kinase): involved in, IMP PMID:10716948
- scaf (scarface): involved in, IMP PMID:20379222
- Mtl (Mig-2-like): involved in, IMP PMID:15936337
- Rab11 (Rab11): involved in, IMP PMID:21533196
- slpr (slipper): involved in, IMP PMID:11825878
- FER (FER tyrosine kinase): involved in, IMP PMID:16831834
- Rac2 (Rac2): involved in, IMP PMID:15936337; IEA
- Rac1 (Rac1): involved in, IMP PMID:15936337; IEA
- Dok (Downstream of kinase): involved in, IMP PMID:16339186

GO term: dorsal closure, elongation of leading edge cells
The change in shape of cells at the dorsal-most (leading) edge of the epidermis from being polygonal to being elongated in the dorsal/ventral axis.
Identifier: GO:0007394
Parent terms: is a unidimensional cell growth; is a regulation of embryonic cell shape; is a embryonic morphogenesis; part of initiation of dorsal closure
